# PMC3646863 F4

Organism: Homo sapiens
Source: Enrichr library PFOCR Pathways 2023
Set type: genes read from a pathway figure of a published paper
Resource: https://pfocr.wikipathways.org/

Genes (36):
- ANKRD28 (ankyrin repeat domain 28)
- APC (APC regulator of Wnt signaling pathway)
- ATF2 (activating transcription factor 2)
- ATM (ATM serine/threonine kinase)
- ATR (ATR checkpoint kinase)
- BMAL2 (basic helix-loop-helix ARNT like 2)
- BRAF (B-Raf proto-oncogene, serine/threonine kinase)
- CDC25B (cell division cycle 25B)
- CDK1 (cyclin dependent kinase 1)
- CKS1B (CDC28 protein kinase regulatory subunit 1B)
- CTDSPL2 (CTD small phosphatase like 2)
- DAAM2 (dishevelled associated activator of morphogenesis 2)
- DLG3 (discs large MAGUK scaffold protein 3)
- DOCK10 (dedicator of cytokinesis 10)
- FBXO5 (F-box protein 5)
- FOXA1 (forkhead box A1)
- HERC2 (HECT and RLD domain containing E3 ubiquitin protein ligase 2)
- HSF4 (heat shock transcription factor 4)
- ICAM1 (intercellular adhesion molecule 1)
- JUN (Jun proto-oncogene, AP-1 transcription factor subunit)
- KAT2B (lysine acetyltransferase 2B)
- KIT (KIT proto-oncogene, receptor tyrosine kinase)
- MACROH2A2 (macroH2A.2 histone)
- MITF (melanocyte inducing transcription factor)
- MMS22L (MMS22 like, DNA repair protein)
- MNAT1 (MNAT1 component of CDK activating kinase)
- MRTFB (myocardin related transcription factor B)
- PSMB6 (proteasome 20S subunit beta 6)
- PSMD7 (proteasome 26S subunit, non-ATPase 7)
- PTPRM (protein tyrosine phosphatase receptor type M)
- RHOQ (ras homolog family member Q)
- SETDB2 (SET domain bifurcated histone lysine methyltransferase 2)
- SMAD3 (SMAD family member 3)
- TWSG1 (twisted gastrulation BMP signaling modulator 1)
- WDHD1 (WD repeat and HMG-box DNA binding protein 1)
- YPEL4 (yippee like 4)

Study: PMC3646863
